Organism: Homo sapiens
Source: miEAA, miRPathDB GO Biological process mature

microRNAs (13):
hsa-let-7f-2-3p, hsa-miR-26a-5p, hsa-miR-29b-3p, hsa-miR-6789-5p, hsa-miR-21-5p, hsa-miR-574-3p, hsa-miR-182-5p, hsa-miR-212-3p, hsa-let-7b-5p, hsa-miR-9-5p, hsa-miR-204-5p, hsa-miR-138-5p, hsa-miR-145-5p

microRNA set: peptidyl-lysine acetylation
